# palmoplantar keratoderma-esophageal carcinoma syndrome

Organism: Rattus norvegicus
Source: Alliance of Genome Resources disease annotations
Evidence codes: IEA electronic annotation

A syndrome characterized by palmoplantar keratoderma and esophageal cancer that has material basis in heterozygous mutation in the RHBDF2 gene on chromosome 17q25.1.

Associated genes (1):
- Rhbdf2 (rhomboid 5 homolog 2): implicated via orthology, IEA based on RHBDF2 (Hsa), Rhbdf2 (Mmu)

Identifier: DOID:0111506
Synonyms: Bennion-Patterson syndrome; Howell Evans syndrome; keratosis palmaris et plantaris with esophageal cancer; keratosis palmoplantaris-esophageal carcinoma syndrome; keratosis palmoplantaris with esophageal cancer; palmoplantar hyperkeratosis-esophageal carcinoma syndrome
Parent terms: is a autosomal dominant disease; is a syndrome; is a palmoplantar keratosis; is a esophageal cancer
